# 18478077-Table2a

Organism: Homo sapiens
Source: Harmonizome dataset GeneSigDB Published Gene Signatures
Set type: PubMedID
Association: gene-PubMedID associations by PubMedID of publication reporting gene signature
Measurement: association by data aggregation

Genes (16):
MIR331, MIR340, MIR181C, MIR222, MIR374A, MIR30D, MIR142, MIR324, MIR328, MIR195, MIR326, MIR181A1, MIR221, MIR27A, MIR155, MIR181B2

Study: PMID:18478077
Link: http://genesigdb.org/genesigdb/signaturedetail.jsp?signatureId=18478077-Table2a
